positive regulation of aldosterone biosynthetic process
Gallus gallus, Gene Ontology annotations

Any process that activates or increases the frequency, rate or extent of the chemical reactions and pathways resulting in the formation of aldosterone.

Identifier: GO:0032349
Synonyms: up regulation of aldosterone biosynthetic process; up-regulation of aldosterone biosynthetic process; upregulation of aldosterone biosynthetic process
Parent terms: is a regulation of aldosterone biosynthetic process; is a positive regulation of steroid hormone biosynthetic process; is a positive regulation of alcohol biosynthetic process
Regulates: positively regulates aldosterone biosynthetic process
Aspect: biological process
Evidence codes: IEA electronic annotation

Genes annotated directly (1):
- BMP6 (bone morphogenetic protein 6): involved in, IEA
